microRNA set: INPP5F
Species: Homo sapiens
Database: miEAA, NPInter mature

microRNAs (6):
- hsa-miR-10b-3p
- hsa-miR-1324
- hsa-miR-142-3p
- hsa-miR-186-3p
- hsa-miR-411-3p
- hsa-miR-942-5p
